rRNA transport (GO:0051029)
Homo sapiens, miEAA, GO Annotations indirect mature

microRNAs (3):
hsa-let-7d-5p, hsa-let-7b-5p, hsa-miR-548b-3p
